# laminin binding

Organism: Sus scrofa
Source: Gene Ontology annotations
Aspect: molecular function
Evidence codes: IBA biological aspect of ancestor; IEA electronic annotation

Binding to a laminin, a major glycoprotein constituent of the basement membrane of cells.

Genes annotated directly (3):
- ITGB1 (integrin subunit beta 1): contributes to, IBA; IEA
- ADGRG6 (adhesion G protein-coupled receptor G6): enables, IBA
- LGALS1 (galectin 1): enables, IBA

Genes annotated directly: enables, IEA (9):
GPC1, SSC5D, CTSS, AGRN, LRRC15, PLEKHA2, THBS1, RPSA, ADAM9

Further genes annotated to more specific terms (4):
- SLIT2 (slit guidance ligand 2)
- NTN4 (netrin 4)
- PXDN (peroxidasin)
- SHH (sonic hedgehog signaling molecule)

Identifier: GO:0043236
Parent terms: is a protein binding; is a extracellular matrix binding
Child terms with annotated genes: laminin-1 binding (4)
